Organism: Homo sapiens
Source: ChEA3 tissue library, liver
Content: genes co-expressed with the factor in samples of this tissue

Co-expressed genes (300):
CTD-2526L21.3, TSPY13P, FTHL17, CT47A10, CT47A2, CT47A3, CT47A4, CT47A5, CT47A8, CT47A9, RP11-335M9.1, CCL26, RP11-467M13.3, CT45A8, OR51Q1, OR51I2, SFTPC, RP11-63K6.5, SLC25A39P2, DMRTB1, SFTPA1, OR51I1, ABHD17AP4, LL22NC03-30E12.10, U82695.5,
SERF1AP1, TMPRSS15, C19orf84, SSX2, OR51J1, RPL10L, CT47A12, RP3-407E4.4, RP11-197B12.1, RP11-357J22.1, HMGB1P18, RP11-118N24.2, CTB-23I7.3, MYO18B, RP11-58O3.1, MPZ, OR52D1, LSP1P3, COL22A1, DSCR4, OR1X5P, ELK2BP, GS1-600G8.4, ATP5PBP3, CT45A2,
ZFP57, CTB-88F18.2, DDX43P3, OR51B5, SLC6A10P, RP11-299H22.3, ANKRD33, RP11-492C2.1, RP11-570J4.1, THBS4, OR51K1P, CTA-21C21.1, HDGFL1, AP000593.5, SLC10A4, RP11-274M17.1, OR12D2, LCNL1, IGBP1P3, RP11-173D3.3, AC006033.22, SFTPA2, CETN1, KLHL34, SSTR3,
RP11-164A6.1, OR13Z3P, TSPY11P, RP11-655G22.2, RP11-347H15.5, SLC28A2, VEGFB, ITPKA, OR12D3, KRABD3, IGLVIV-59, NIFKP7, RP3-400B16.2, AC018880.2, PLCXD1, CD7, CDC42EP1, CYB5AP5, EXOSC4, ZNF467, ATXN3L, LL22NC03-30E12.13, PRDM9, NUP210P2, PPFIA3,
RP11-21I4.3, OR51B6, MAMSTR, COL21A1, COX8C, TMUB1, SLC29A4, CLEC2L, BOLA2B, CCDC144NL, MAD1L1, C7orf33, AP5Z1, CTAG2, NPB, RPS21, POLR2L, RP11-419C19.3, AC016712.2, FILIP1, OR13Z1P, RP11-1037D22.1, PTGDS, NEK4P2, CTD-2134P3.2,
MTCO1P47, BICDL1, RP11-1E11.1, H2AB1, EVA1B, RPLP2, B3GAT3, SLC4A1APP1, GOLGA2P11, P2RY6, TRIM50, PTPN23, FOXN4, HSF1, STK40, CT47A11, KNOP1P1, TEX13D, TUSC2, OR8B3, EMID1, CTA-714B7.4, CLPSL2, RP11-350D17.3, OR8D2,
DEFA9P, DPM3, CARD10, AF277315.13, AGO1, ATP6V0D2, PANX2, ZNF517, MAP3K11, RP11-496I2.8, FAR2P4, OR8B1P, RP11-401G5.1, DIPK1B, BOP1, SMIM12P1, PPP1R16A, TRMT2A, DSCR8, AP1B1, RND2, TBC1D16, ACTBP8, DPH2, GLP1R,
SPATC1L, COX8A, PNCK, FAM151A, FAM110A, RPAP1, MTCO3P30, RAB3IL1, RP4-789D17.4, BRDT, MDK, OR10J3, RNF216, RP11-393M18.5, TIGD5, GS1-309P15.4, RIC8A, ADAM2, GRAMD4P4, GLMP, MBOAT4, TMEM150B, EEF1A1P37, SNX8, GRAMD4P6,
APOOP3, SELENOM, ZNF696, RP11-1053O12.1, LL22NC03-102D1.16, DZIP1L, ROMO1, WDR82P1, SLC12A9, CSTA, DUSP9, TOP1MT, VCX, TUBB2A, PAQR9, BRAT1, HMGN1P17, SYN3, H2AX, DDX6P1, ADM2, INTS1, PUF60, AC009299.4, SLC25A5P4,
RPL37A, RP3-407E4.2, NDUFB7, RNPEPL1, RENBP, RP11-339A11.1, CT45A5, MID1IP1, LUZP4, VPS18, EPPK1, TMEM86B, NUDT1, PAGE5, RPL35, BAGE5, RP11-402P6.12, ATG9A, NAIF1, OR8D1, SLC29A2, UBA52, CC2D1B, CHST13, RPL38,
RNF208, LRRC24, PDAP1, OR6C2, RPL37, PRDM16, TFPT, REPIN1, OR8C1P, SLC25A22, C11orf98, FBXL6, GSDMD, RPL28, MROH6, RP4-743O11.1, SRP68P2, ADGRE3, OR10D3, BOLA2, ZPLD1, CTC-457E21.10, PABPC4, NCDN, ACVR1B,
KRTAP19-5, PRMT2IP, AIFM3, SNRPF, CTC-339O9.2, CCDC124, C8orf82, COMMD5, TMEM115, SH3BP1, CH17-38B12.4, RP11-348A7.1, TUBB8P7, ABCB6, GPAA1, CBX4, UNC119, B9D1, ZFPL1, CORO1B, DDX49, KRTAP20-4, SVOPL, LMF2, SLC25A6P3

Transcription factor: NKX6-3 (NK6 homeobox 3)
